Organism: Homo sapiens
Source: Harmonizome dataset HMDB Metabolites of Enzymes
Set type: metabolite
Association: protein-metabolite associations by manual literature curation
Measurement: association by literature curation

Genes (77):
PLSCR1, PLA2G4D, CHPT1, PLA2G15, ATP10B, PLSCR3, PLCD3, PLD3, ATP10A, ATP8B3, PCYT1B, LPCAT1, APOA5, PITPNM1, ATP8A1, PITPNA, PLD6, LPCAT3, ATP8A2, ATP8B4, ARFGAP1, ATP11B, ABCB4, PLSCR4, PITPNM3,
LRAT, PLA2G2E, ATP10D, PTDSS1, PLA2G12A, PCTP, PLD4, PEMT, PLA2G1B, PLSCR5, SCGB1A1, PLA2G4B, PLA2G4E, PITPNM2, CHKA, ATP8B2, PLA2G5, PLTP, PLA2G6, SGMS1, ATP9A, PEBP1, PITPNB, PEBP4, PLA2G3,
ATP8B1, PLA2G2A, PLA2G4A, PLSCR2, PNPLA6, ATP11C, LYPLA1, PLD2, PCYT1A, PLA2G4C, ATP11A, PLD1, PLA2G10, SGMS2, PLA2G2C, PLA2G2F, CEPT1, PLA2G12B, PLA2G4F, PLB1, LYPLA2, BDH1, CLC, LPCAT2, PLA2G2D,
LCAT, MOGAT2

Gene set: PC(20:1(11Z)/22:4(7Z,10Z,13Z,16Z))
Link: http://www.hmdb.ca/metabolites/HMDB08318
